COLO205
Homo sapiens, Enrichr library DepMap WG CRISPR Screens Sanger CellLines 2019

Set type: genes whose CRISPR knockout reduces the fitness of a cancer cell line
Resource: https://depmap.org/

Genes (284):
ACLY ACTR3 ACVR2A ADH5 AGAP7P AGR2 AGR3 AMY1B ANKRD22 ANKRD36 AP1S2 APC ARHGAP11A ARHGEF5 ASH2L ATF4 ATL2 ATP5PB ATP5PD ATP5PF AZI2 BAP1 BPTF BRAF BUD13
C19orf53 C5orf58 CAD CCDC152 CCDC66 CCNC CCNE2 CCNT2 CD151 CD46 CDCA3 CEND1 CENPQ CEP192 CEP55 CFAP20 CHORDC1 CHURC1 CIT CKS2 CMC1 CNOT1 COG3 COP1 CPD
CSNK2A1 CTDSPL2 CTNNB1 CTPS1 CYB5R4 CYCS DCLRE1B DCTN4 DDX51 DEFB129 DHODH DHPS DNAI4 DNAJC11 DPAGT1 DSG2 DUSP4 E4F1 EEF1G EFR3A EIF4G1 ELAVL1 ERGIC2 EXOC5 EXOSC1
FAM50A FAR2 FDPS FERMT1 FGG FKTN FLCN FNTB FOXA2 FPGS FURIN GAR1 GET1 GSK3B GSTA1 GSTA5 GTF2H3 GTF3C3 GTF3C4 GTF3C5 GYPE H2AC20 H2BC18 H2BC21 H2BC5
HIGD1A HIRA HMGN5 HNF1A HSF2BP HSFY1 HSP90B1 IER3IP1 IFNGR1 IGF1R ILK IMMT IMPDH2 INTS5 IRS2 ITGB1 ITGB5 ITPK1 JMJD6 KDM2A KIF14 KLF5 KMT5B KRTAP10-6 KRTAP9-6
KTI12 LARP1B LCE2B LCE5A LCMT1 LIMS1 LRRC72 LSM12 LYRM2 LYRM7 MAPK1 MCMDC2 MCTS1 MEAF6 MED12 MED19 MED23 METAP1 METTL3 MICOS10 MIMS1 MMS19 MRPL28 MRPL41 MRPL43
MRPL57 MSL1 MTHFD1 MTMR6 MUC20 MVD MYB MYSM1 NAE1 NAMPT NBAS NDC1 NDUFA8 NDUFAB1 NIBAN2 NIT2 NOC4L NOP53 NOTCH2NLA NT5C3A NUFIP2 ORC3 ORC5 PAXBP1 PCDH11X
PCM1 PEX39 PFN1 PHGR1 PIK3CA PLA2G10 POLR1E POLRMT PPAT PPP4R2 PPP6R3 PRAMEF11 PRAMEF22 PRAMEF7 PSMG2 PTP4A1 RAB10 RAP1B RFK RMI1 RPL29 RPN1 RRAGC RTCB RTEL1
RUMY4 RWDD4 S100G SAMD4B SASS6 SCG3 SCGB1C1 SCYL3 SDHB SDHD SEC22A SEC63 SKAP2 SLC20A1 SLC33A1 SLC35A3 SLC4A7 SLC7A1 SLC7A5 SNAP23 SOX9 SP1 SPANXC SRC ST13
STN1 STT3A STX4 STYX SUPT4H1 TAF13 TAF1D TCEAL7 THG1L TIPRL TMEM168 TMEM225 TOMM20 TOMM7 TPRKB TPTE2 TRAIP TRIM48 TRPM7 TSEN2 TTC4 TTC7A TTF2 TYW5 UBA5
UBE2D2 UBXN2B UFC1 UFL1 UGT1A6 UMPS UQCRB UQCRQ UROD UTP23 VCX2 VHL VMA21 VPS29 VPS4B VPS72 VRK1 VTA1 WDR74 WFDC13 XCL1 YEATS4 YIPF5 YWHAZ ZC3H18
ZCRB1 ZCWPW2 ZDHHC20 ZMAT5 ZNF20 ZNF574 ZNF706 ZNF780A ZNHIT6
